Cell type: Amex_172, allen brain
Species: Homo sapiens
Database: Human Reference Atlas ASCT+B tables
Located in: cerebral cortex
Organ: allen brain
References: Siletti, Kimberly et al. 2022. "Transcriptomic diversity of cell types across the adult human brain." bioRxiv. https://doi.org/10.1101/2022.10.12.511898; https://doi.org/10.1101/2022.10.12.511898

Gene markers (4):
CRHR2, LINC02055, RP11-370B11.4, RP11-60A8.1
